# cell recognition

Organism: Danio rerio
Source: Gene Ontology annotations
Aspect: biological process
Evidence codes: IBA biological aspect of ancestor

The process in which a cell in an organism interprets its surroundings.

Genes annotated directly (1):
- cadm1a (cell adhesion molecule 1a): involved in, IBA

Further genes annotated to more specific terms (40):
adcy1b anos1a bncr bsg cdh2 cntn3a.1 colec12 crtac1a crtac1b dscamb dscaml1 efna5b efnb2a ek1 epha4a ephb3a erbb3b izumo1 neurog1 plxna4 prf1.5 prf1.7 robo1 robo3 robo4
scarb1 sema3d si:zfos-1505d6.3 spaca6 tmem81 tncb zp2.1 zp2.3 zp2.5 zp2.6 zp3.1 zp3.2 zp3a.1 zp3c zp3d.2

Identifier: GO:0008037
Synonyms: recognition of surroundings by cell
Parent terms: is a cellular process
Child terms with annotated genes: phagocytosis, recognition (2); neuron recognition (21); cell-cell recognition (17)
